Midline developmental field defects
Homo sapiens, Enrichr library Rare Diseases AutoRIF ARCHS4 Predictions

Set type: genes associated with a disease
Resource: https://amp.pharm.mssm.edu/geneshot/

Genes (200):
ADAMTS1, ADAMTS7, ADGRL2, AEN, AFDN, ALMS1, AMOT, AMOTL1, ANKRD50, ARHGAP28, ARHGAP42, ARL5B, ASPM, BCL9, BMPR1A, BOC, CACHD1, CBX2, CBX5, CCDC14, CCNG1, CDH11, CDH2, CDON, CEP162,
CER1, CHD7, COL11A1, COL2A1, COL4A5, COL4A6, COL5A2, COLEC12, CSRP2, CTNNB1, CUBN, CYP26A1, DACT1, DCHS1, DDX17, DIPK2A, DOCK1, EFNB2, ENAH, ENPEP, ERCC6L2, ESPL1, FAM241A, FAT4, FBN3,
FERMT2, FGD1, FGFR1, FGFR2, FIGNL2, FLRT3, FOXC1, FRAS1, FREM1, FZD2, FZD7, GAS1, GATA6, GJC1, GLI2, GLI3, GOLGA2P7, GPC4, GPC6, GPX8, GREB1L, GSC, HAND1, HEPH, HERC2,
HMGA2, HMX1, HNRNPA0, HNRNPA1, HNRNPU, HOOK3, IGDCC3, IGF2BP1, IGF2BP3, IL17RD, ILF3, INTU, ISYNA1, KDM1A, KDM3B, KIAA1328, KLHL15, KMT2D, KNOP1, LAMA1, LAMB1, LGR4, LIFR, LIG3, LRIG3,
LRP6, LRRN1, MACF1, MACROH2A2, MDK, MEST, MEX3D, MFAP2, MIB1, MID1, MORC4, MPDZ, MYH10, MYOCD, NAALAD2, NAP1L1, NEO1, NFATC4, NID2, NINL, NONO, NSD1, NSD2, NTN1, NUFIP2,
NXN, NYNRIN, OTX2, P3H2, PCDH18, PLEKHA5, PLEKHA8, PLEKHG4B, PLS3, POLA1, PPP2R3B, PRKDC, PRRC2B, PRSS35, PRTG, PTK7, PTPN13, PTPN14, PTPRG, PTPRS, RASL10B, RBBP4, RBM12, RCOR2, REST,
RHOBTB3, ROR2, RYK, SALL1, SALL2, SDK2, SEMA6A, SERPINH1, SFPQ, SH3PXD2B, SHROOM3, SKIDA1, SLC2A3, SLIT2, SMAD5, SMAD6, SMG1, SMO, SP8, SPINDOC, TCEAL9, TCF7L2, TEAD1, TEAD2, TENM3,
TET1, TICRR, TJP1, TMEM98, TMPO, TNPO1, TOB2, TRRAP, TSPAN18, TSPAN6, UBFD1, USP22, VANGL2, WTIP, WWC2, XRCC2, YAP1, ZBTB10, ZC3H14, ZMYM2, ZNF219, ZNF445, ZNF503, ZNF521, ZNRF3
